Set: MP:0001126 abnormal ovary morphology
Species: Mus musculus
Database: Enrichr library MGI Mammalian Phenotype 2017
Set type: genes associated with a phenotype

Genes (61):
Abca1 Fshr Gata2 Fzd1 Gdnf Nos3 Pcsk6 Brca1 Il33 Afp Gja1 Rec8 Acvr2a Sgpl1 Trim37 Fmr1 Ccnb1ip1 Esr1 Arid5b Kiss1r Star Kif18a Dnd1 Hsd17b1 Npc1
Gnrhr Gadd45g Kit Ewsr1 Fancc Mst1r Prl8a2 Mad2l2 Psen1 Foxl2 Spo11 Sod1 Mcm8 Nr2f2 Ybx2 Terb1 Csf1 Akt2 Adrm1 Tcf21 Foxc1 Fanca Cdk2 Dazap1 Lhcgr
Fancm Trip13 Fancg Exo1 Cdh5 Syce3 Cyp19a1 Pcyt1b Gdf9 Egr1 Becn1
